Organism: Homo sapiens
Source: GTRD 20.06 (part 3 of 5)
Method: at least one ChIP-seq meta-cluster of the factor in the promoter, -1000 to +100 bp from the transcription start site

Bound genes, continued:
MYO1E, GABPB2, GHDC, LOC107985020, RAB6A, AC012313.9, PIGF, FRG1, SNORD49A, CLK1, JPH2, ENSG00000270024, ENSG00000230832, OSBPL3, PPP2R5A, CRTC2, DLEU1-AS1, COX6A1, BMS1P4, PFN2, NLGN1, TPX2, ENSG00000279472, SKIL, CCDC13,
RPS6KA1, DCP2, ERFE, ABCF2, SLC12A2, DHDH, AL160291.1, KRT28, CCN2, TMEM183A, CD276, WAC, ENSG00000261553, POMGNT1, CACNA2D1, AC008572.1, TMEM91, TDRD7, SLC25A53, SSR4, DIAPH1, LINC02139, POLDIP3, TMTC1, RN7SL371P,
ENSG00000258653, ICAM2, H2AC21, PALM2, ERLIN2, YIPF4, POLR3B, UBE2E1, SUDS3, PDXDC1, FAM25A, TET3, GPR37, ENSG00000213904, MIR6737, ZNF106, AL162412.1, KANSL1L, XNDC1N, MIR99AHG, GXYLT2, ENSG00000279587, RIOK2, DOK6, ENSG00000231584,
ANKRD39, SIRAL2, C1orf21-DT, EMX2OS, ENSG00000283189, COL4A3, AC022367.1, EIF3H, ABR, THAP12, IFFO1, LINC00838, TMBIM6, RN7SL516P, KBTBD6, ENSG00000248925, ENSG00000279602, AQP4, ENSG00000149557, RASSF3-AS1, PCBP3, ENSG00000280571, TAOK1, TMEM183AP5, GTPBP3,
RPS3, ASF1B, SLC35D3, DGKZ, BCAS3, KIAA1191, RXRA, LTBP4, LRRN1, UFC1, BOLA3, ENSG00000236200, IQSEC1, EIF4G2, LOC105373496, MIS12, FAM163B, NR3C2, ENSG00000225675, ZNF510, TXNDC16, LINC03002, ENSG00000177738, ENSG00000230535, TSPAN11,
CILK1, CUTA, ENSG00000253623, PXYLP1, ACBD3, ENSG00000251209, MIR320A, KCNMB4, AC087752.3, MIR1258, ENSG00000283528, SSC5D, RASSF3, RSBN1, METTL5, NDUFV2-AS1, AC005920.1, SMIM19, PRKD2, ITGB1BP1, SGCA, ZFP91, ENSG00000231304, ASB4, ATP6V1C1,
ENSG00000259367, TM2D3, ENSG00000232114, FAF2, MTA2, APBB2, CZIB, SLN, PDCD2, RETREG2, REV1, AC105137.2, AC068418.1, LOC124902923, MSI2, BRD9, DRC3, ENSG00000251276, ENSG00000251586, ENSG00000260430, CCDC40, CYP3A5, ZNF384, ENSG00000276185, PIGL,
LOC105376060, KLHL12, HOXD9, ZNF280D, RNVU1-6, ACOT11, AL049796.1, SLC35F4, PRAC1, MIR23B, PHLDB1, HIRA, ENSG00000256950, C9orf78, AP001432.1, ABI3BP, COMMD3, PMVK, HSPA8, ABHD13, AL353699.1, HIBADH, KLHL32, ZSCAN4, IER5L,
TSACC, LOC124906209, CALHM2, LINC02620, H4C2, RHEB, SNX18, C18orf32, TRIO, RAB11FIP5, TCF12, POLA1, GSG1L, TLCD3B, PRPF39-DT, PTOV1-AS1, ZNF569, ARF1, ENSG00000258569, MAP2K4, PLEKHA2, HAUS3, ENSG00000217612, NEURL2, ENSG00000257905,
AC004160.1, ZNF217, CEP15, WWC2-AS1, PDLIM1P2, ENSG00000159239, SAMD11, AKAP11, AC073896.4, SUGT1P4-STRA6LP-CCDC180, FRG1BP, MTA1, EPHA3, MIR4470, RIIAD1, TMEM18, PLPPR5, AC114956.3, AC004156.1, BRF1, ENSG00000267530, AC007221.1, NKAPD1, HERC1, WNT5B,
PSMC3, SH3BGR, DNHD1, PPP1R12A-AS1, NVL, GOLIM4, LEF1-AS1, MIR657, LOC101929408, ENSG00000283549, CRY2, ENSG00000232912, NADK, KCNAB1, TAF5, ANKRD26, IVD, H2AZ2-DT, TRAPPC2L, EEF1D, SPRY2, ENSG00000176700, HMGCR, ENSG00000234233, FAM185A,
ENSG00000218996, WAPL, PSMA4, BRINP1, FOXQ1, GALC, ZNF536, MIR6079, VTA1, NUCLEOLIN, ENSG00000272205, ZC3H7A, KLHL18, AC090409.1, IGLV1-47, EMC6, REXO1, SH2D4A, STAT5B, DUSP12, LACTB2, MIR4500HG, WFDC2, HMGB3P22, CDCA7L,
LOC100421257, ENSG00000272752, BAG6, GTPBP8, TBC1D22A, FHAD1, MTX1, AC073842.2, L34079.2, THEM4, FAM222A, LOC102724159, AF213884.3, TRIM33, GCLM, TBC1D2, ENSG00000224032, CABP1-DT, ADHFE1, TTLL1, TP53I13, AC099567.1, ASNS, PPP1R12C, ZNF189,
TSSC4, GAMT, RN7SL1, SUGT1P1, LINC02346, MIR486-2, MYH9, LARP4, PSMA3-AS1, MICALL1, RBMX2, MCRIP2, GUSBP11, FOXP1, ATG14, SRRD, AKT3, SLC33A1, ELMOD3, PPM1L, ENSG00000263934, ADAP2, KIF1C, MOB4, AP005136.3,
NRCAM, TXN, DCLRE1C, B4GALNT3, LRRC4, ADCK1, SNORA16A, MIR4515, COPS8, CATIP, DOCK8, BCAN-AS2, POT1, MPP3, SMTN, RAPH1, GAS2, PPIL3, ANKRD11, MECOM, IRF2BP2, NUBP2, AC104662.2, MATCAP2, ZNF793-AS1,
ADARB1, SNHG21, DIMT1P1, RBM22, FOXO1, CCDC112, ZFP69B, ZNF207, GTF2IRD1, HEATR4, RNF144B, MIR6801, ISCU, NOP53, RRAS, KANK1, ENSG00000280255, PPM1B, PRKN, RWDD2B, SAMMSON, ACTR2, SMAD4, RUNX1T1, RPL39,
TFRC, MT-TP, PRANCR, SPAG5, C1orf174, PAICS, ZBP1, TATDN1, MDH2, POR, ELP1, ACO2, SEC11C, SRCAP-AS1, IER3, KLHL30, SDAD1P1, AP001107.3, ENSG00000278893, HADHA, CCNL1, LOC105372725, ENSG00000227543, AL118556.1, IDH1,
SART1, ZNF83, CCDC107, AC118553.1, MTHFD2, ACP1, ITFG2, ENSG00000263627, CPLANE2, MAP4K1, MRGBP, NEURL1-AS1, ZNF598, DOT1L, ENSG00000271361, RWDD4, CAPNS1P1, LRRN4CL, OGFRL1, ENSG00000227482, MAP4K3-DT, ETNPPL, PTPRQ, KCTD1, ENSG00000282501,
ZSWIM5, AKT1S1, H2AX, ENSG00000255104, SLC26A2, ENSG00000241022, ABHD5, PDCD6, YWHAZ, VGLL4, NEDD4, PKDCC, HOOK2, IPPK, PPM1N, CSNK2B, ZNF292, GFPT1, RBSN, SLC48A1, SLU7, DTNA, LMX1B, ARG2, CFAP73,
CHIC1, UGGT2, TEX10, RN7SKP276, GAS5, LSM14B, AC211476.2, CHRNE, HMCN1, DYNLT3, PLXNC1, LINC02971, ALKBH2, ENSG00000258539, UNK, H2BC7, ATAD2B, BCAS1, DDX10, HAX1, TXNL4B, ENSG00000235501, NUCB2, MYCL-AS1, CUEDC1,
GPCPD1, CPEB2-DT, JMJD8, SPAG8, EDC4, ZNF337, SIX2, HAVCR2, NEK4, EBNA1BP2, ENSG00000233575, SND1, TNIP2, CRELD1, GATAD1, RALGDS, PI4KB, CC2D1B, MAP3K1, ITPR3, UBFD1, IMPDH1, AC055811.3, IQSEC3, ZNF570,
TRGJP, ERGIC3, LEPROTL1, NFKBIZ, CRTC1, ENSG00000283196, BTG3, KIFC3, SUGCT, BPTF, WDFY2, TRAPPC12, RNU2-49P, ENSG00000264116, GAREM2, RAB31, PPP4R2, ENSG00000255968, RAMP1, RNU2-17P, C19orf48P, NOXA1, KIAA0319L, CLDN15, DGKG,
RHBDD1, PFN1, LINC00682, LOC100271832, MTERF4, STRADB, BRCA1, VAMP2, NUP42, RAB10, PUS10, ELOA-AS1, MIR338, DMRTA2, AL161716.1, IGF2BP1, UBXN2B, ZBTB17, HIPK1, IP6K2, APAF1, OPRL1, TAPT1, METTL21A, PDZD2,
AP000781.1, KPNA2, ENSG00000206417, ENSG00000262099, MTIF2, AL442128.2, SPACA6, PCGF1, NBR1, MIR1286, SLC35B2, ING4, HRH2, SUPT7L, AC069185.1, S1PR1, MRPS30-DT, DNM1P47, TGFA, ENSG00000275372, ZNF781, SEC62, HDDC2, ENSG00000254842, LOC124900193,
ENSG00000272663, ZBTB11, CHEK1, STARD7, ISLR2, PATZ1, SNX22, POLR2J3-UPK3BL2, GALNT1, SRFBP1, ENSG00000246334, GMPS, LINC00664, IPO8, RALA, PYM1, CHL1-AS1, MPZL1, UROS, ENSG00000274760, SLC13A3, IFT81, TRIP11, BMAL1, NSMCE1,
MT-ND2, AC068025.1, LINC01607, VIM, LRRCC1, RNU4ATAC7P, AL022724.2, ST3GAL6, PMPCA, GAR1, ALKBH5, PSMC1, LINC01273, CBX7, AKAP1-DT, ENSG00000246250, IQCH, ZNF646, TK2, RPS6KA2, PDP2, CD82, AC022784.3, SPECC1, TBK1,
PATL1-DT, ZNF800, PIGB, RNA5SP446, ELOVL1, LMBRD1, SLC17A9, MAP3K4, AL121906.1, MEF2C-AS2, PDZD11, NEMF, BUB1B, ENSG00000260007, GABRB1, FHL3, DMWD, HSPB1, SUN1, ENSG00000242735, SREK1, AC011456.1, PRELID3A, ENSG00000231424, TSTD3,
ENSG00000268364, LOC100129554, HRH1, CENPBD1P, ENSG00000270866, RHOB, PRMT1, TRIB1, ACP2, HOMER3, ENSG00000267287, FHOD1, PREX1, LYRM7, HCFC2, PSMD14-DT, RPL36AL, TMEM51, TMEM191A, FPGT, RPS24, GOLGA7, BLMH, BBLN, MED17,
NFYB, TMEM50A, ARL1, AC010894.3, KLHDC2, ZNF865, ATP5MK, LINC02093, ABHD8, SYNGR3, CDK11B, KLHL11, CLPTM1, RNF31, CCDC90B, JAM2, ENSG00000268133, ENSG00000248286, ENSG00000259522, SREBF2, MMAB, CENPE, PTPN2, DSCAML1, LHFPL1,
C19orf25, DSE, CLSTN1, PLEKHJ1, ENSG00000241438, AKAP6, ZNF586, HABP4, LYPD6B, BCKDHA, ENSG00000255921, MCUB, ENSG00000271569, MON2, RNPEPL1, SPINT3, ERF, MTERF3, LMAN1, UBE2F-SCLY, GGA1, ZBTB12, TSPY26P, STRN3, LOC124905349,
TGFBR3, ENSG00000257681, RRS1, MPND, MIDEAS, ANKRD29, RNU6-399P, ENSG00000269019, PHC2, AMN1, ANK1, SNRNP35, SNAPC3, AC093248.1, REG4, CFAP97, RACK1, ENSG00000204183, MORC3, C9orf72, ENSG00000249786, DHRS11, OPN3, NKILA, FNTA,
PCSK6, LINC02008, KCNH7-AS1, LINC02288, TRIP6, LINC01915, CELF3, RPAP2, REXO4, RSPH4A, PRR7, RAB34, KBTBD6-DT, DPYSL3, ENSG00000229609, ZNF407-AS1, FALEC, ENSG00000255121, WDR18, MINDY2, HACL2, MTR, DNAH9, SNRNP25, CREBRF,
AC009063.3, HGS, RPL23P8, SEC22B, SACM1L, FSD2, RBM33-DT, AC008875.1, IL18, PLA2G4C, FJX1, TMC7, PON1, MRE11, DBNDD1, TRAC, ADAM17, NPW, ZNF718, ENSG00000235214, SNORD45C, ELMO1, B9D1, MYL4, DHRS7B,
LINC02596, MTFR1, CLK4, RCAN1, WDTC1, AC007952.6, ENSG00000223646, LEMD2, MSRB3, MGAT2, MUL1, SPRYD3, NDE1, RN7SL822P, AL138831.2, TECR, ENSG00000275834, AC091965.1, KLHL25P1, GAS1RR, ANK2, ENSG00000273179, FGF14-AS2, RHOQ, H3P7,
ELAPOR1, MLLT6, ZRANB3, THOP1, ENSG00000260650, ARHGAP24, SBK1, PTPRA, IFNAR2, AC012307.1, POMT2, ETS2, RNA5SP95, ATG5, ENSG00000259424, PGD, UQCRFS1-DT, PIP4K2C, PTPN13, ALDH1A2, MFSD11, NXT1, ENSG00000279858, VPS4B, DAD1,
INTS15, MAFB, METAP1D, ENSG00000267552, SLC1A1, URGCP, RPS6, LRBA, MAP3K20, SRP9, AC104758.5, NPEPPS, SLC19A3, AC016556.1, AGBL5, AL392172.1, ENSG00000214908, TGFBR2, GTF2E1, STRC, OVOL2, SFPQ, SNRPF, MTMR14, UBE2K,
ZBTB39, PEMT, CFAP119, DNAJB9, PSMC5, EXD3, SERPINB8, TTC41P, SAP30BP, XPO6, TUFM, PMAIP1, LOC124904137, ENSG00000255760, FBXO36, ENSG00000260170, AC145207.7, RUBCN, AC092807.3, AC132872.1, ENSG00000216439, YKT6, L3MBTL1, ENSG00000273106, SUPT6H,
KLF5, SNHG3, RNU7-27P, AC018653.1, RPS27A, TEDC1, ZNF594-DT, GPR3, MIR760, NIT2, LOC124909376, ENSG00000257252, HSD17B4, AC084876.1, MC2R, COX18, DHODH, LMO7, POGK, RNF220, TTLL6, RNU6-1327P, ACIN1, ENSG00000256407, RASGRP3,
ZNF470, AGO2, UBXN11, ACAP3, AC005225.2, PAOX, EP400P1, MTUS2, ENSG00000234784, BCL2L11, CHMP5, AC093702.1, PPFIBP1, MT-CYB, TM9SF1, MGC16275, ZER1, RNF32-DT, CD46, NFKB1, TBC1D1, SPRYD7, AC073314.1, VSTM1, ZBTB46,
CCM2, VEZF1, PDIA4, TRAJ17, MMP11, EXOC4, NTN4, ANKRD36, NDUFS7, HNRNPA3P8, ODR4, FTL, SORCS2, RMND1, ENSG00000253633, BUD23, GRN, STX1B, MRTFA, PAX6, MAPK1IP1L, HHIPL2, HDHD2, NRDE2, ATF7IP2,
PHOSPHO1, LARP6, MAPDA, ENSG00000234076, PRKCH, GAB1, COA7, PNMT, ENSG00000280537, AP3M2, NFU1, CCDC186, GRWD1, TREX2, SET, NSUN6, TM2D1, ENSG00000187103, CPA1, MIR762HG, ZNF704, ENSG00000223768, EXOSC6, LOC105372988, CBX1,
CNKSR3, MT-TG, VANGL2, METTL25, SLC44A1, ADGRL2, ANXA2R-AS1, MGC12916, MTMR3, MTHFR, NAALADL2, USP13, TMPRSS7, ENSG00000255508, GAREM1, VPS35L, ZNF473, LOC100422519, ENSG00000196295, FDFT1, AK5, THBS4-AS1, STMN3, L3MBTL3, GPR108,
ZC3HC1, BAALC, UBE2D3, DZIP3, ENSG00000259347, PIK3CA, B3GALT1-AS1, RABEP2, CCNL2, TAFA5, HIF1AN, CAPN8, SKA2, VMP1, ENSG00000176912, FP325332.1, AC008870.1, Y_RNA, CBLN3, RNF216, ENSG00000277041, L3MBTL4-AS1, ENSG00000259164, PCDHGC3, AFF4,
ENSG00000235944, ABALON, SF3A2, ENSG00000280148, MICAL3, COL9A2, KIF13B, DONSON, GATD1-DT, CCT4, PAQR3, ENSG00000232104, DPH3, LINC00602, ZNF580, CARD10, POGZ, SLC50A1, VSNL1, FAM161A, ENSG00000267395, CHD9, LRP4, PDE3B, ENSG00000266575,
IDI1, WIPF1, ACOX3, SERPINC1, LMO1, ENSG00000283138, THAP7-AS1, TTC19, AL590787.1, LBR, IL20RB, BRME1, FGF9, MIR6124, AC020922.4, FOXN2, HTD2, TLN2-AS2, TSNAX, MRPS34, GTF3C3, ENSG00000228404, SPINK4, RNU7-169P, CLDN2,
AC010997.3, CDYL-AS1, MRPL1, SNAPC5, CCNP, RPL31P23, PIH1D2, ENSG00000277916, SS18L2, AC019254.2, RAPGEF2, ENSG00000228801, COPS3, TMEM201, LYRM1, DYNC2LI1, ASB6, MIR190A, CYP27C1, ENSG00000228322, TMEM234, PCNAP4, SRRM3, COG6, AC011731.1,
LINC02724, LOC101928450, ENO1, LINC01732, ENSG00000245552, USP47, KIF11, CCDC57, FXR1, PHB1, RMDN1, FBXL12, ENSG00000255513, LOC122526780, VAPB, ARHGAP12, ZNF185, EME1, NUDT9, TENT5A, LOC105369728, AC074050.2, PTBP1, SMIM2-AS1, AGPAT5,
RAB21, ZNHIT3, BRD3OS, NID1, HMCES, GGNBP2, AC080078.1, DYNLT1, BSN, DMAC1, MTCO3P44, CIAO1, MT-ND1, USP42, ENSG00000250770, DAG1, CACNB3, RAD1, TRGV9, ENSG00000226004, APOO, ROCK1, PTCD3, TAX1BP1-AS1, OR10AE3P,
CTTN, LNCATV, ENSG00000186047, RABGGTB, TLCD5, TPI1P2, ENSG00000186854, GULP1, AC135048.3, MIR603, ENSG00000251675, MAIP1, SMARCA4, CCPG1, ZNF391, FAM234A, ENSG00000268107, FGF14, METTL23, ENSG00000257155, KAZALD1, ENSG00000261431, AQP1, AL359532.1, PSMD2,
HAO2, MIR3928, FGD6, MIR933, ORC3, AP001412.1, GIMAP6, TIRAP, ENSG00000234122, RAB4B, ENSG00000253852, ZNF514, MYMX, RETREG1, RPN2, MAN1A2, RDUR, PUM3, POLR2I, ENSG00000261227, JKAMP, GSK3B, RTN1, PRKDC, AQR,
NDRG1, VEGFB, AP001107.5, PRDM6-AS1, POC1B-GALNT4, PIK3C3, MFF-DT, EIF4A1, ENSG00000258691, LAMP2, LEPR, ENSG00000266036, PGM2L1, GRIK5, UNC45A, MDM4, SNRPC, RNF168, SRSF9, CCER2, ENSG00000278217, SNORD42B, SPHK2, CHRM3, ZDHHC7,
FAM111A, WDPCP, CECR2, ATAD2, DNAJA3, ARHGAP22, CTSS, ENSG00000278934, ENSG00000244627, AF129408.1, COPS8-DT, ADNP-AS1, PDGFA, GALNT7, C12orf43, BLOC1S3, ENSG00000279601, PDZRN3, MGME1, LNCOC1, ZNF23, MIR4733, PLEKHA6, PPM1A, LFNG,
ABI3, SNORA24B, LOC100288637, SAFB2, SNORA12, AC130343.2, MYCL, MRPS18C, SNIP1, HARBI1, ENSG00000236816, TIGIT, CHD1, WDR75, AL645608.8, DHX36, ESYT2, AC025257.1, POLE4, TSPOAP1-AS1, HSPBP1, CKAP2, PNKD, SMARCA1, SDHD,
CDC42BPA, ABRAXAS2, SNX17, PHACTR4, ENSG00000237126, TBC1D21, ENSG00000233891, RN7SL865P, DAP3, RNF139, FRMD3, PPM1K-DT, RIT1, COMMD4, KIF13A, AREL1, PSPC1, PFKFB4, RNU4-2, ZNF613, TM9SF4, ENSG00000267497, ALDH1B1, SNORA3C, SCNN1A,
MTRF1L, IFT56, SLC25A34, LOC105370921, CLDN6, AL020997.2, DRC9, NRAS, AC233280.1, RN7SKP114, JRK, SPA17, TRAJ44, SGCE, RWDD1, IL4R, SART3, GLCE, ASPSCR1, LRP1B, ENSG00000257135, ARAF, USF2, MINDY1, BCKDHB,
MIR206, PRCP, USP48, RELCH, KLF13, RAPGEF6, RASIP1, INTS11, GNAO1, SF3B4, RNU2-63P, RPL14, HDAC4, ENSG00000273674, PLK3, CPOX, LRFN3, H3C9P, NXT2, ZNF345, OTUD4, NCK1, GREB1, HMGN1P10, PTGFRN,
SEC31A, SPCS2, ENSG00000249519, DTHD1, TIGD6, TUBAP11, MRPL54, ZYG11B, ATG9A, RNF113A, RFX1, CCDC18, HSPA1A, MRPS23, ZNF320, PPP4R1, WFDC21P, ZNF75D, C6orf89, ENSG00000280014, PDGFD, LINC02880, RPS2P1, TIMM9, RAP1GDS1,
LMCD1, FBXW7, LNX1, AP5M1, HAS2-AS1, MB, MFN2, NENF, LINC02499, AP1AR, AC020978.4, AL049780.2, AL008726.1, ENSG00000258924, TFEB, ENSG00000163156, PPM1K, PCNA, KIF1B, SALL3, SLC16A1, NUCKS1, EMID1, ASPM, ENSG00000276678,
PIN4, EBLN3P, RRP1, ZNF644, C1RL, EBAG9, NCOA5, FERMT3, MKNK2, PITX3, LIPG, SLC39A3, ANG, POP5, LOC105370777, CLDN18, TMEM135, HSPA1L, ENSG00000256835, ITPK1, TMEM167B, RAD18, RYK, CORO7-PAM16, LINC00662,
HSF1, RSPO2, FAM187A, TEX35, ZNF446, CHLSN, ZNF451, SDHB, HNRNPA3, MARCHF10, GDE1, RAVER2, MXD4, SPINDOC, GRK2, ZNF92, SUCLG2, ZNF354C, DPYSL2, ENSG00000257668, PPP1R37, CKAP2L, PDE11A, AC021242.3, DRC4,
LINC01484, PES1, RUFY1, LEFTY1, AC005696.1, CEPT1, SERPINB5, HMGA2, ENSG00000224238, ENSG00000282827, RAD51, NOX5, COQ8A, TSN, ASH2L, AC062015.1, IMMT, AC006504.7, F8, RETSAT, PARD3B, MPHOSPH6, AC104260.1, Z99572.1, MIX23,
SNRPE, NBN, DNAJC5B, QSOX1, STYXL1, ZNF780A, WBP2NL, HEXA, GNGT2, LOC124900217, CEP44, MIR4734, CHRDL1, ENSG00000226055, CDC42SE2, ENSG00000196096, MMP16, AL645608.1, CHRNA1, MAN1C1, ENSG00000245694, PPFIA1, RHBDF2, ADPGK, FGF13,
ENSG00000230914, AC007159.1, KIF22, TMEM147-AS1, CELF2, XPO7, AMDHD1, SLC26A11, HSCB, TSEN15, RFXAP, PSMB7, HELB, TSC22D4, CCDC97, SNORA14B, PXK, AHRR, ENSG00000229143, HR, SLC32A1, SF3B5, TFF3, FMN1, NARF-AS2,
ENSG00000255145, INSR, AC067930.1, ZNF747, MDFIC, PTK6, ENSG00000166272, FREM2, ETNK1, MAST2, AC017104.3, MZF1, TEFM, ZKSCAN2-DT, ZBTB40, SLC27A5, PHLDB2, MADCAM1, GALNT15, EPS8L1, TIMM21, RALGPS1, ZCRB1, ENSG00000251569, COG7,
ODF2L, WNT2B, RORA-AS1, RP9, ZSCAN20, SSBP3, PRKACA, PPP3CA, MIR4757, ENSG00000260714, DLX2, LATS2, SLC3A2, SH3BP5-AS1, USP31, SCAANT1, RNMT, GPR146, TSG101, CCDC150, ENSG00000213450, LINC02212, FAM204A, AK4, ORMDL1,
FAM222B, RNY4P25, LINC01970, HOXB9, GTF2A1, ENSG00000258777, ENSG00000272869, LMF1-AS1, CAMTA1, EID2B, ENSG00000279613, MAP3K7CL, ENSG00000248215, ENSG00000272269, EHBP1L1, CEP104, SOX2-OT, YDJC, NFKBIA, DDIT4, PTPN18, PTDSS2, KCNC3, PCGF5, TMEM45A,
MIOS, SETDB2, HSPA5-DT, RHOC, AL512506.1, GSTK1, URB1, DBX1, ZNF16, KLHDC8B, SNORC, ENSG00000280331, AGRN, COQ10A, H1-9P, ENSG00000125695, SESN1, BIN1, LINC01849, ZNF33A, ENSG00000225407, ENSG00000260519, ADPGK-AS1, EGLN3, DMAP1,
SHTN1, TCP11L1, AL663074.1, KMT2A, RPS25, AC108025.1, AMPD1, ALS2, RAB28, RAD21-AS1, AC010761.2, ZNF229, AIRIM, SCAI, ENSG00000279809, ARHGAP25, ARF4, GANC, RPL27P11, SLF2, ENSG00000214439, LPP-AS2, CPM, RBFOX2, MAPK7,
SUSD1, EIF3F, OAZ1, TPM2, MPP1, AC027644.3, ZNF641, CNPPD1, NBR2, NEXN, TNS2-AS1, MOK, RNH1, TSC2, MT1X, ZNF667-AS1, LINS1, ABHD3, ENSG00000256552, ZNF530, KRTAP3-4P, COPS7B, PKIA, ELOBP1, SENP7,
ANKRD6, MPIG6B, ENSG00000267140, TSC22D3, ENSG00000258529, AC025287.2, LOC124900330, RNU6-606P, ATP5IF1, TLK1, TNNI2, LRFN5, RSPH3, VAMP7, SCAPER, HNRNPL, C17orf75, LOC124902629, BSDC1, ZNF41, LAMB2, DCAF11, ODAD3, PIM2, UBXN4,
MSC, SNHG1, TEX261, TUSC1, DLGAP4-AS1, SPAG9, ZNF417, ARNT, AL020996.1, TFAM, HAGH, RDH10, SSRP1, SRRT, MAP4K4, SLC51B, PSMG2, HIP1, ENSG00000272273, STT3A-AS1, ENSG00000260774, ZNF763, EVL, ENSG00000256030, CSE1L,
AC125494.1, BABAM2, NUP188, AGFG2, RNU6ATAC, AP001267.2, COX17, DDHD2, HSPG2, PHC3, YTHDC2, TJP2, AC007193.1, DNAI4, RNA5SP94, HECTD2, SNRPD1, NSMCE2, NDUFB9, MC4R, CASD1, BCL7A, AC026803.2, RPS3A, ASXL1,
ZNF525, KAT6B, TK1, SF3B1, USP45, PET117, ENSG00000259750, ENSG00000253669, TMEM127, SRI, PEX1, SHC1, SMG6, IDNK, RBM26, RNF152, RGS19, MAPT, ZBTB10, COA3, EML2, RPAP3, TMEM14A, FMC1-LUC7L2, SLC12A2-DT,
SMURF1, SSU72-AS1, SBNO1, TRAPPC6A, TRIM2, ENSG00000280399, NUFIP2, YY1AP1, ATF7-NPFF, CSKMT, TUBA1A, RIF1, ZC2HC1C, CCDC78, CDK3, CLTA, COL9A3, ENSG00000237193, GDF15, AFG3L1P, ANKLE2, ENSG00000268750, PCSK6-AS1, ZNF583, DEFB118,
CLUHP3, GYPE, UBE2D1, RMP24, ENSG00000227911, NDRG3, AL353732.1, CNDP2, LINC00853, ITPR2, PRPF8, ENSG00000265451, ENSG00000279876, SMARCC2, NT5C1A, SAT1, TCEAL3, RN7SKP11, GPR21, NSD3, TTC9-DT, PADI1, THEMIS2, DCBLD2, ZNF711,
RGMA, NUDT1, CRX, HIKESHI, ENSG00000248668, DNAJC10, DERA, LINC02772, KRT7-AS, RAP2A, RNU6-353P, AUNIP, ESYT1, KBTBD11, SYT7, CA12, XXYLT1, CABP1, GLB1L, CNNM4, MRPS9-AS1, ABCG2, ENSG00000227028, MAN2C1, KIR2DL3,
COMMD1, HNRNPD, RNPC3, SLC35A3, IGFBP7, LINC02980, TOMM6, RPL35, EFEMP1, SPTB, SRSF10, SLFNL1, AC012368.1, PARP2, AL353708.3, DNAJA4, PUM1, CDCA4, TRGV7, SLCO5A1, CAGE1, RPS13, MIR3939, AL136115.2, SHPK,
ZNF839, GOSR2, AKNAD1, TBC1D23, MIR7-3HG, C5orf47, CEACAM1, AC245052.1, SGPP1, ENSG00000267475, SPATS2, RPGRIP1L, HMG20A, INPP4B, INIP, ABCA4, POLR2H, ZNHIT6, EPCIP-AS1, PCNX4-DT, NUP58, TTC23, EPC1-AS1, AL445490.1, MROH7,
CYRIB, IDS, PFN4, KAT14, ZNF484, DHTKD1, SNORD48, AL358933.1, DDR1, DNTTIP1, SERP1, GPI, MT-TA, BARD1, ZNF542P, RNU4-41P, LINC01613, IFIT1, POLR1H, ERLEC1, AC023389.1, RNF138P2, PEX16, TMEM33, ENSG00000279161,
PPFIA4, FRMD4A, UBAP2, MT-ND5, RAP2C, ZNF652-AS1, ANKMY1, AMPD2, DYM-AS1, TULP4, ANKRD1, EMC3, LOC100422399, CWC25, RPL23AP81, CREB3L1, DENND2B, HYLS1, ENSG00000279048, CLN8, THAP11, ENSG00000264000, STARD3NL, LINC02172, RCC1L,
ENSG00000267110, INHBE, PSAP, CDK19, TNRC6C-AS1, C11orf68, FOXRED1, CD47, POU6F2, RALGAPA1, CENPI, ENSG00000212572, DAPK2, MIR4425, RSAD1, DARS2, NATD1, LOC124902769, RHOBTB3, DUSP28, RUMY2, ENSG00000261071, ENSG00000241146, ENSG00000237786, AHSA1,
SNHG17, ENSG00000282682, ISY1-RAB43, FADS2, CD63, C5orf24, ENSG00000239944, SOCS3, MIR4669, BLOC1S6, CREBL2, NOC3L, RANBP10, PEDS1, LRRC23, RAET1E-AS1, ENSG00000260018, NDST1, LINC02028, LOC105371789, TTLL3, TMEM170B, KLHL28, C2orf42, BOP1,
SELENOF, UBAC2-AS1, DDX11-AS1, ENSG00000255198, STK32C, TFIP11-DT, IFITM1, ISLR, ENSG00000279799, HSPA9, ARHGEF12, ACSS3, GPRC5C, GFRA1, TEPSIN, AC004854.2, AC087588.2, AC145207.1, ALG12, MTCO3P12, CSTPP1, AC108134.3, KREMEN2, SENP1, ZNF581,
SERPINE1, UPF2, WDR48, ADAM15, ORC4, VPS37C, ATF7, DMAC2L, RBM15, BTBD3, FRYL, TMCC1, AL163953.1, LCOR, THSD7B, MCM3AP-AS1, SLC60A1, SAP18, DIS3, MEF2A, ENSG00000239641, EXTL2, DNAI7, TWF1, GSAP,
CCDC9, FMO4, MIPOL1, MT-ND6, THAP9, ECT2, RASSF5, LEPROT, NFATC2, B4GALNT1, LINC01998, LOC124906712, TMCO2, THAP4, RNU7-42P, MRPS25, TMEM64, IGF2R, CT66, RPLP0, POLM, DICER1-AS1, AC010768.2, BTBD2, RPL7AP4,
ENSG00000278875, SLIRP-OT1, CCDC149, ENSG00000272282, MIR5008, ENSG00000236514, ISCA1, PDCL3P6, DYRK1B, EPHX1, DNAJA2-DT, ADAMTS7P4, BRD3, ELL2, MMACHC, RND1, PALM2AKAP2, TRIM72, LAMTOR5, LCORL, TMED2, FBL, ENSG00000237990, PLPP5, ENSG00000231362,
RHOJ, B4GALT6, NNT, MARS1, MRPL51, AP5S1, WDFY3-AS2, HRAT17, COPE, VAPA, FZR1, CHMP4A, ASB2, MIB1, PPM1J, TRIM26, ENSG00000249307, PAPSS1, DNAJC18, ENSG00000203497, ENSG00000188223, ENSG00000261485, SEMA4B, MDN1, TARDBP,
SIRT6, DDIT3, ENSG00000258655, FLT3, SDCBP2-AS1, DNTTIP2, ENSG00000225585, R3HDM4, MRFAP1, SYNPO2L, EEIG1, LOC100507250, ACTG1, RPL21P18, CLDN9, ZNF503, ENSG00000256206, ZNF282, TMF1, PRRC2B, ZNF768, SLC6A16, NOL9, ADAM21P1, AL606468.1,
MCTS1, SMC4, RPL7AP47, LINC01159, FAM110A, UTP25, RPL36A, AL121761.1, KDM3A, ENSG00000248926, AL109945.1, VAC14, SEPTIN7, TPM4, EIF4ENIF1, FZD3, ACTR10, MORN2, TMSB10, AGPS-DT, EYA1, DYNC1I2, XRCC5, TRAPPC10, ENSG00000201308,
ENSG00000228293, AL391262.1, KIAA1671-AS1, FOXA3, VIPR1, NR2C2, AL356441.1, DNMT3A, SHROOM3, KNL1, TEN1, RNU4-47P, TSPAN16, ENSG00000230641, MYLIP, PIK3CB, HYOU1, ENSG00000251325, ACADL, KCTD9, PABPC1L, AL162231.2, ENSG00000279806, DPY19L4, ENSG00000260440,
INO80E, FILIP1, ENSG00000227540, PRKAA2, LINC00667, FLVCR2, RASSF8, TIMM50, FBF1, RAD50, RBM14-RBM4, ANO10, ETFBKMT, LMF2, C4orf33, MGRN1, SSC4D, CHURC1-FNTB, UHRF2, HNRNPLL, ASB18, RABEP1, TMEM222, COX15, FLJ38576,
PTPN21, E2F6, MAPK6-DT, ENSG00000227176, ACSL4, MUSTN1, PGBD1, MIR1302-3, TMEM181, PIGS, ENSG00000230821, FEM1A, MICAL2, LSP1P4, LINC02614, LINC03065, EPM2A-DT, NUP50, ANO2, NDUFB3, TGIF2, AC010980.1, USO1, ENSG00000231881, ZNF8,
TTC14, CHKB, ZNF140, RRAGA, H4C16, LONRF1, PSMD12, ZNF195, RPS12, MCOLN1, TRAPPC9, CACFD1, NDUFAF1, KATNBL1, MTCO2P5, PDGFRL, DHX16, PJA2, AP001062.2, YES1, MANF, DRAP1, BX284668.6, UNC50, RCAN2-DT,
HECTD1, AATF, HYCC2, ENSG00000253180, C2orf72, SALL4, LOC124900407, ADRA1A, CENPT, MYO10, PIGU, NUDCD3, TYW1B, ENSG00000199927, SUB1, LITAFD, SPAG16, GATAD2B, MRPL50, PRH1-PRR4, NONO, FUCA2, IRF1, GET3, ENSG00000261575,
MRPS21, TAGLN3, FKBP15, NPLOC4, RBM33, MIR3914-1, LSM7, PTPA, CCNG2, SCAMP1, ENSG00000224786, TLR4, PREPL, SNORD12, DUSP14, CKAP5, RPL9, ENSG00000229582, DCLRE1B, NEURL1, ASIC1, AC100778.3, ANKRD23, LOC107985876, ZSCAN26,
MIR7845, ENSG00000229715, SLC35B4, AGAP2, SARS2, GIPC1, PXDN, KPNB1, CDK12, ZDHHC8BP, TANC1, ENSG00000249085, ENSG00000276116, KRIT1, ARL14EP, AC121757.1, KDM4B, CCDC146, XPNPEP1, CDIP1, MYLK3, HMGXB4, SLC33A2, ENSG00000255471, GGT5,
UPF3B, ZNF609, ANKRD18B, GASK1B-AS1, BUB3, ZNF480, LOC105372430, AC069079.1, RPL29, ENSG00000234282, AC144450.1, CCDC38, SNORD54, LSM8, WASHC2FP, LIG4, ARMH4, SPECC1-DT, RNA5SP89, ENSG00000226183, KBTBD2, ATP5ME, AL133481.1, CLN3, B4GALT2,
ZNF226, SLC2A4RG, ENSG00000227790, PPP2CA, INSIG1, CAB39, PIP5K1A, ING3, TMUB2, KIAA1958, LRRC41, TREX1, LOC124900441, FBXL6, NUP155, GTF2H4, EHD4, AL354733.2, SCML1, ENSG00000232605, GASK1A, SFT2D3, ENSG00000231079, MRPL44, KCTD6,
ENSG00000279865, SORT1, CYSLTR2, SEMG1, PRMT6, MTERF2, EYA2, RPS15AP11, ARMC6, NRBP1, FKBP14, ENSG00000283224, CCDC62, SLC25A10, AKT1, MYRIP, PPP2R2A, FAM174A-DT, RBMXL1, SQLE, PTPRD, NFE2L3, RAB13, SSTR1, ZNF263,
UTP15, DHFR2, SEPTIN1, DUS4L, IFRD2, SLC26A4, ATP8B3, NEIL3, VTI1B, ENSG00000272969, FAAP24, ATAT1, PIP4P1, TTC1, FZD5, PPWD1, PRADC1, MITD1, SLC25A29, DUSP7, ILF2, NXPH3, TMEM138, POLD1, MIR4531,
RBFOX3, AC089999.2, TOMM40, RPL10P12, MYO1C, CCDC85C, IFNG, RRAGC, LIN54, MYO6, SMCHD1, ZMYM1, AC134043.2, VASN, ENSG00000205464, ENSG00000274430, DUSP3, KHDRBS1, NAGPA, BAP1, ZNF12, SLC22A2, ESR2, PCBP4, ENSG00000262803,
LRP1, CLDN16, TMEM44, DNMT1, GPHN, CYB5R4, DRAM1, FLJ13224, CSNK2A3, POLR1HASP, ATP5F1C, MGAT5, SMIM14, SSNA1, ABLIM1, GALNT2, MED23, WDR4, FYTTD1, AC073655.1, CEP250, ENSG00000259130, LOC124902453, CUEDC2, SERTAD2,
INTS3, MTOR, RAB3C, INPP1, UBAC1, EFCAB13, SCN4B, TMEM245, AP1B1, IFI44L, SDHAP2, PARP1, TFDP1, RNF187, DDX39B-AS1, PYROXD2, L3HYPDH, C1orf35, LIMA1, ENSG00000264970, PSMB2, LINC00870, G6PC3, RBMS1, SSR3

Factor: HDAC3 (histone deacetylase 3)
